Phenotype: enhanced behavioral response to nicotine
Species: Rattus norvegicus
Database: Rat Genome Database, Mammalian Phenotype annotations
Description: increased sensitivity to nicotine resulting in a behavioral response, such as induced hyperactivity or stereotypic behavior, or decreased dosage threshold for the appearance of the behavioral response
Identifier: MP:0009752
Synonyms: enhanced behavioural response to nicotine
Parent terms: is a enhanced behavioral response to addictive substance; is a abnormal behavioral response to nicotine

Genes whose perturbation gives this phenotype (1):
- Grm2 (glutamate metabotropic receptor 2): PMID:28700935
